Relations of Homo sapiens IFNA17 in curated interaction databases, through Pathway Commons

IFNA17 interacts with C16orf54 (IntAct/BioGRID) [PMID 28514442, 33961781]; CABCOCO1 (IntAct/BioGRID) [PMID 28514442, 33961781]; HNF4A (IntAct) [PMID 33179750]; IFNA1 (IntAct/BioGRID) [PMID 28514442, 33961781]; IFNA13 (IntAct/BioGRID) [PMID 28514442, 33961781]; IFNA5 (IntAct/BioGRID) [PMID 26186194, 28514442, 33961781]; IRX4 (IntAct) [PMID 33179750]; IRX6 (IntAct) [PMID 33179750]; LHFPL4 (IntAct/BioGRID) [PMID 28514442, 33961781]; NR1H4 (IntAct) [PMID 33179750]; NR2F1 (IntAct) [PMID 33179750]; NR2F2 (IntAct) [PMID 33179750]; NR2F6 (IntAct) [PMID 33179750]; RFX2 (IntAct) [PMID 33179750]; RFX4 (IntAct) [PMID 33179750]; RXRG (IntAct) [PMID 33179750]; TBXT (IntAct) [PMID 33179750]; ZNF586 (IntAct/BioGRID) [PMID 28514442, 33961781].
IFNA17 is in a complex with IFNAR1 (IntAct) [PMID 12040185, 14681455, 15561601, 23046138, 30936491]; IFNAR2 (IntAct) [PMID 12040185, 14681455, 15561601, 23046138, 30936491]; JAK1 (IntAct) [PMID 12040185, 14681455, 15561601, 23046138, 30936491]; TYK2 (IntAct) [PMID 12040185, 14681455, 15561601, 23046138, 30936491].